microRNA set: Drap1
Species: Mus musculus
Database: miEAA, NPInter mature

microRNAs (9):
mmu-miR-330-5p mmu-miR-127-3p mmu-miR-320-3p mmu-miR-138-5p mmu-miR-326-3p mmu-miR-331-3p mmu-miR-217-5p mmu-miR-339-5p mmu-miR-423-3p
